Transcription factor: CTCF (CCCTC-binding factor)
Species: Homo sapiens
Database: ChEA3 tissue library, lung
Content: genes co-expressed with the factor in samples of this tissue

Co-expressed genes (300):
RMC1, CTD-2623N2.3, UNC119, LAIR2, RBM4, ZNF736P1Y, AC027612.1, RP11-585K6.2, RP11-97F8.1, DEFB133, XRCC6P1, RPS3P1, RPL29P12, RPL23AP15, AC007387.2, AC066692.3, RP11-113K21.1, TRMT112P1, RP11-485M7.1, AC080002.1, RP5-882O7.1, PTCHD3P2, HSPE1P2, RPL23AP17, COX4I1P2,
AC007325.1, RP11-298A10.1, RP11-775L16.1, RP11-738O11.13, SMCO1, SLC10A1, RPL23AP61, MS4A5, CH17-333M13.1, RP5-1174J21.1, RPL32P33, TENT4B, KLF2P1, CTD-2036J7.1, MXI1, OFD1P6Y, UBAC1, CCNG1, IGKV1D-42, RP11-114G11.3, LCE1A, AC087163.2, SLC22A24, CACNG1, AC073072.1,
RP11-1094M14.1, RDM1, CDCA7, EEF1GP3, VSTM2B, AC131263.1, RP3-369A17.2, RPS8P6, GOLGA8Q, AC004967.7, AC073072.7, CFAP96, CTD-3092A11.1, RP11-218F4.2, RP11-544A12.5, MKRN2OS, CAPZB, RP11-548B3.3, GOLGA8IP, CLDND1, STK33P1, RP11-630I5.1, RPL23AP41, RP11-156G14.6, AL358852.1,
MCRIP2P1, EVX2, HGFAC, PAX4, RARRES2P1, CTD-3006G17.2, PRKCB, MCF2, GFRAL, YTHDF2, AC008280.1, ARIH2OS, RP11-744K17.8, TERB2, HNRNPA1P4, AL353662.1, RGS9, PMP2, ADAM1B, OR7E46P, DPM3, RP11-466F5.6, GRID1, SLC17A7, RPL23AP3,
MGAT4EP, ARHGDIG, RPL17P22, IQGAP2, USP9YP3, TMCO2, RP5-1028K7.3, PIWIL1, CD80, MARCHF3, IRF2BP1, KRT17P5, FAM78B, FNBP1P1, TPM4P1, RPL21P111, CCL28, ZHX2, TAS2R13, CTD-2542C24.2, RBM14, CDYL, ARMC7, RPL23AP78, AKAP7,
BAHD1, CENPM, CNPY1, NECTIN4-AS1, CCNT1, NOTO, RPL23AP43, FGF22, MAP1LC3C, TTYH2, RP11-289I10.2, FRS3, RP11-307O1.1, METRNL, IGHVII-28-2, SH3GL3, RP11-20O24.1, SLC23A3, RP1-140K8.2, GHITM, LLGL2, RP11-606M12.1, MTND1P10, NRG4, ZNF484,
RPL9P7, CRYBB1, CDH18, MPST, UCHL5, MT2P1, HSFY1, MYL10, ARHGAP42P5, ARID4A, ZNF326, SYNPR, AC008759.1, ZNF71, RP11-111F16.2, RPL21P17, PLA2G2D, RPL21P40, RP1-261D10.1, GALNTL5, CDKN2D, ASMT, RPL21P1, NR1I3, PEBP1P3,
GPR26, RNF2, MIOX, CYP4F30P, CELA3B, CTD-2287O16.1, ZIK1P1, GOLGA6L1, RP11-10G12.1, AL596220.1, GUSBP5, GNG8, MED28P7, PRKCQ, CRKL, RP1-223H12.5, TRGV7, PDILT, RP13-580B18.1, TERB1, ATG14, RP11-156F23.2, PTMAP5, BRD1, RP11-365F18.3,
RPL3P7, LRRC3, IGHVII-23-1, GTF2E2, SMIM35, DENND4C, TPSD1, TRIP4, RP11-120J4.1, SEC14L5, RSBN1, UBE2Q2P2, DUSP2, RUBCN, ORAI1, CRTC2, RPL21P106, USP10, PSMC1P2, HNF1A, MEA1, RP11-102M11.1, NANOGNB, NUDT15, DGKB,
THAP11, SLC25A42, RP11-129B9.1, NAPB, MTRNR2L5, CTB-167G5.6, SIAH2, MTND2P12, RPS19P1, SERPINC1, CCNF, RPL31P49, S1PR5, KLRC1, RP11-760D2.13, AL132640.1, AC004824.1, AC004824.2, BNIP3P28, PARD6G, RP11-215A21.2, RP11-546B8.5, CAGE1, CD7, HMGB2,
KIF2A, TBX21, HSH2D, B3GNT6, AC006033.22, JAKMIP1, PLEKHO1, C1orf174, MAD2L1BP, RP11-405L18.4, ZSCAN29, RPA1, HSCB, THPO, POLE3, MCM6, APMAP, PRPSAP2, MKRN1, CH17-60O17.11, IGHVII-44-2D, RP11-567M21.3, C19orf44, IRAG2, LIX1L,
STK17A, RP1-232L22__B.1, YTHDF2P1, EIF5AP4, RBBP5, B3GALT1, WNK4, AC073551.1, FGFBP2, RP11-32B5.1, SPPL3, MTND5P10, RP11-587D21.1, ZNF157, CD82, TUBB4A, MAPRE2, TMEM106C, RPS2P44, NRBP1, GNA13, AC009245.3, DCLRE1A, FHIP1B, ZBTB14
